Gene list: positive regulation of g2/m transition of mitotic cell cycle
Species: Homo sapiens
Database: Harmonizome dataset GO Biological Process Annotations
Description: Any process that increases the rate or extent of progression from G2 phase to M phase of the mitotic cell cycle. (Gene Ontology, GO_0010971)
Link: http://amigo.geneontology.org/amigo/term/GO:0010971
Set type: biological process
Association: gene-biological process associations from curated gene annotations
Measurement: association by literature curation

Genes (15):
APP, BRD4, CCND1, CDC7, CDK4, DBF4B, PBX1, PHOX2B, RAB11A, RAD51B, RAD51C, RCC2, SIN3A, VPS4B, WNT10B
